# surface layer of the larval mushroom body

Organism: Drosophila melanogaster
Source: Alliance of Genome Resources curated wild-type expression

Surface layer of the third instar larval mushroom body, encompassing the pedunculus and lobes. The embryonic-born gamma type Kenyon cells are contained in this layer.

Genes expressed here (5):
- ChAT (Choline acetyltransferase): (third instar larval stage, in situ reporter) PMID:20702697
- ey (eyeless): (third instar larval stage, in situ reporter) PMID:20702697; (third instar larval stage, in situ reporter)
- fru (fruitless): (third instar larval stage, in situ reporter) PMID:20702697; (third instar larval stage, in situ reporter)
- Mef2 (Myocyte enhancer factor 2): (third instar larval stage, in situ reporter) PMID:20702697
- Tab2 (TAK1-associated binding protein 2): (third instar larval stage, in situ reporter) PMID:20702697

Identifier: FBbt:00110200
Parent terms: is a synaptic neuropil layer; is a mushroom body neuropil subdivision; part of embryonic/larval mushroom body
